apelin receptor activity
Xenopus laevis, Gene Ontology annotations

Combining with the peptide apelin to initiate a change in cell activity.

Identifier: GO:0060182
Parent terms: is a G protein-coupled peptide receptor activity
Aspect: molecular function
Evidence codes: IDA direct assay

Genes annotated directly (2):
- aplnr.L (apelin receptor L homeolog): enables, IDA PMID:17412318
- aplnr.S (apelin receptor S homeolog): enables, IDA PMID:17412318
